Organism: Homo sapiens
Source: PathWhiz, Enrichment Map gene sets

Genes (21):
ACAT2, CYP51A1, DHCR24, EBP, FDFT1, FDPS, GGPS1, HMGCR, HSD17B7, IDI1, LIPA, LSS, MSMO1, MVD, MVK, NSDHL, PMVK, SC5D, SOAT1, SQLE, TM7SF2

Pathway: Fluvastatin Action Pathway
Identifier: PW000274
